GO term: positive regulation of blood vessel branching
Species: Gallus gallus
Database: Gene Ontology annotations
Description: Any process that activates or increases the frequency, rate or extent of blood vessel branching.
Identifier: GO:1905555
Synonyms: positive regulation of branching involved in blood vessel morphogenesis; up regulation of branching involved in blood vessel morphogenesis; up regulation of patterning of blood vessels; up-regulation of branching involved in blood vessel morphogenesis; up-regulation of patterning of blood vessels; upregulation of branching involved in blood vessel morphogenesis
Parent terms: is a positive regulation of angiogenesis; is a positive regulation of morphogenesis of an epithelium; is a regulation of blood vessel branching
Regulates: positively regulates branching involved in blood vessel morphogenesis
Aspect: biological process
Evidence codes: IEA electronic annotation

Genes annotated directly (2):
- ABL1 (ABL proto-oncogene 1, non-receptor tyrosine kinase): involved in, IEA
- CTNNB1 (catenin beta 1): involved in, IEA
